Gene set: plekhm1
Organism: Homo sapiens
Source: Harmonizome dataset GeneRIF Biological Term Annotations
Set type: biological term
Association: gene-biological term associations from literature-supported statements describing functions of genes
Measurement: association by literature curation
pleckstrin homology domain containing, family M (with RUN domain) member 1. The protein encoded by this gene is essential for bone resorption, and may play a critical role in vesicular transport in the osteoclast. Mutations in this gene are associated with autosomal recessive osteopetrosis type 6 (OPTB6). Alternatively spliced transcript variants have been found for this gene. [provided by RefSeq, Sep 2009] (NCBI Entrez Gene Database, 9842)

Genes (9):
- ACP5 (acid phosphatase 5, tartrate resistant)
- GABARAP (GABA type A receptor-associated protein)
- ITGB3 (integrin subunit beta 3)
- MAP1LC3A (microtubule associated protein 1 light chain 3 alpha)
- PLEK (pleckstrin)
- PLEKHM1 (pleckstrin homology and RUN domain containing M1)
- RUBCN (rubicon autophagy regulator)
- SRC (SRC proto-oncogene, non-receptor tyrosine kinase)
- VAV3 (vav guanine nucleotide exchange factor 3)
